Transcription factor: DMRT1 (doublesex and mab-3 related transcription factor 1)
Species: Homo sapiens
Database: ChEA3 tissue library, lung
Content: genes co-expressed with the factor in samples of this tissue

Co-expressed genes (300):
KRTAP10-5, HMGN2P40, GAPDHP54, RP11-58A17.2, AC079305.5, GSTP1P1, RP11-235E17.5, RP5-1053E7.2, OR1J1, PLAC8L1, RP11-571F15.2, AC005077.8, OR7D4, KARS1P1, IQCB2P, RP11-792A8.1, WWP1P1, CYCSP51, RP11-758I14.3, AC083863.5, KB-1562D12.3, RP11-541M12.3, RPS24P17, EI24P2, RPL7L1P12,
RP4-725G10.4, CYP51A1P3, MC5R, CRYBA2, CTD-2651B20.4, TTC23L, RP11-168A11.4, RP11-46D6.5, RPSAP9, RP11-272G22.2, SERPINB4, RP11-63K6.1, PTP4A1P7, MTCO1P18, KRT18P41, PRAMEF1, COX7BP1, ACRV1, USP26, HMGB3P22, AC007919.19, KRTDAP, HTR3B, RPS23P2, AC097721.1,
TACR2, RP11-460N20.3, PMS2P6, MEF2B, RP11-342F17.1, PTGER1, RPL3L, RP11-678D18.1, RP11-549A6.1, FAM9B, NDUFA5P3, EPS15P1, LSP1P2, MTCYBP4, RPL7AP57, SLC30A8, TECRL, RGSL1, OXCT2P1, ZAN, RP3-507I15.1, RPS4XP8, ZNF600, CENPCP1, RP11-409K15.1,
RP5-1063M23.3, RP3-469D22.1, PCDH15, APOC4, RPS6KL1, TOPAZ1, RP11-74M13.4, CSRP3, CHCHD2P11, KRT18P32, HYAL4, WFIKKN1, SEPTIN4, RP5-867C24.1, RP11-113K21.3, GOLGA8CP, C9orf85, LINC02898, RPL29P19, ADH4, SLC22A25, ELMOD3, GABRR3, RPS4XP5, SLC25A52,
THAP6, CCDC148, ANKRD20A19P, SLC18A1, ALG1L12P, TMEM171, QRSL1P1, KATNAL2, CLLU1, REDIC1, C11orf65, SLC12A1, ZKSCAN5, DNAH8, ANKRD30BP2, ZG16B, BP-21201H5.1, AC004076.7, OR7A5, RAD51L3-RFFL, HSPE1P9, CCDC126, TCP10L3, RPL23AP82, ST13P12,
XKR9, SMIM17, DBIL5P2, AC079355.1, TWF1P1, ST13P13, TMEM239, CMSS1, ELOC, NOS2P3, RP4-673D20.3, OR11A1, ABHD12B, RP11-583F2.1, RP11-203I2.2, TMCO5A, RP1-76C18.1, ADCK1, TRIM53BP, RP11-484L7.2, ZSCAN12P1, CYP11B2, NXNL2, PATE4, TBC1D29P,
LECT2, GLIPR1L2, BANF1P2, AC010980.2, RP11-15J10.8, AP002962.1, LINC00680, HHLA1, SYCE3, SEPTIN14, DYNAP, CCDC73, RP11-407P18.1, TPD52L1, SLC22A2, IL15, SERTAD4BP, AP000619.5, RP11-380G5.3, RP11-526A4.1, OPRM1, FAM47E, ACSM2A, RP11-749H20.3, RPH3A,
SPATA33, RP11-320P11.1, RP11-402K9.1, OR4A14P, SNX33P1, RP11-562I5.1, KLK3, USP6, SCART1, CCDC127, ATP5F1AP10, MYH4, RP11-646I6.3, GRAMD4P7, TMC2, EFCAB6, CDH8, BCLAF1P1, RP13-15M17.1, BX842568.4, ZNF585A, ATP6V1E1P1, RP11-726G1.1, EFCAB3, CCNYL2,
AC008072.1, NUDT16L2P, A1BG, MMS22L, ABCD1P5, FOXD4L5, ATP5F1CP1, GALR1, SCN10A, ZNF670-ZNF695, ZNF480, FOXL2NB, GADL1, ANKRD20A3P, CCDC169, PGBD2, RP11-308D16.2, RPS7P7, KRT18P10, AC017081.1, AC017081.3, GSG1, XX-CR54.1, AC008565.1, ANKRD20A8P,
CYP46A1, BEST3, CDKL3, FAM153B, FAM182B, KRT8P30, RP11-47I22.4, RNASE10, FAM169BP, HTN3, SLC14A2, TPH2, GOLGA6B, PSG7, SSUH2, RP11-307A17.2, LRRTM4, SLC6A5, TEX9, DNM1P46, CECR7, HERC2P4, HTRA4, GYG2P1, SLCO1A2,
CES3, RP11-536C10.3, GALNTL6, RP11-9J18.1, EPPIN, ZNF705G, ARHGAP42P3, EYS, PSTK, MTCO1P1, DUX4L26, ASLP1, SHC4, SYCP1, NMNAT1P2, UGT8, TPTEP1, FGF17, RP3-382I10.7, HLA-L, L2HGDH, ZNF555, ZNF773, KSR2, CNGB3,
PDE6A, LRTM3, RPL7P10, RP11-574M7.1, OR7E94P, CHP2, GTF2IP13, CACNA1S, KIF6, CPN2, RGMA, FAM90A24, UTS2B, CDC27P1, ZNF788P, RAB6C-AS1, CDIPTOSP, FAM221A, C4BPB, SPP2, OR7E89P, TRPM3, USP17L7, TTC7B, RPS4XP13
